Phenotype: venous blood vessel development
Species: Danio rerio
Database: ZFIN single-gene phenotypes, by affected structure or process
Description: The progression of the venous blood vessel over time from its initial formation to the mature structure. Venous blood vessels carry blood back to the heart after the capillary bed.
Identifier: GO:0060841
Parent terms: is a blood vessel development
Child terms with annotated genes: venous blood vessel morphogenesis (7)
Aspect: biological process

Genes whose perturbation gives this phenotype (2):
- mios (missing oocyte, meiosis regulator, homolog (Drosophila)): (process quality) hu5333Tg; y1Tg + MO1-mios ZDB-PUB-230228-31; (process quality) sd2Tg; y1Tg + MO1-mios ZDB-PUB-230228-31
- slc39a5 (solute carrier family 39 member 5): (disrupted) slc39a5<zju30/zju30>; y1Tg ZDB-PUB-201022-4

Further genes annotated to more specific terms (7):
- bmpr2a (bone morphogenetic protein receptor type 2a)
- bmpr2b (bone morphogenetic protein receptor type 2b)
- flt4 (fms related receptor tyrosine kinase 4)
- nrp1a (neuropilin 1a)
- plxnd1 (plexin D1)
- sema3d (sema domain, immunoglobulin domain (Ig), short basic domain, secreted, (semaphorin) 3D)
- tnnt2a (troponin T type 2a (cardiac))
